Cell type: Muscle cells, Skeletal muscle
Species: Homo sapiens
Database: singleCellBase
Subtypes: Smooth muscle cells
Papers: Single-cell transcriptional profiles in human skeletal muscle
Tissue: Skeletal muscle

Markers, PMID 31937892 (3):
- MYH11 (myosin heavy chain 11)
- PERGL
- PLN (phospholamban)
